Organism: Homo sapiens
Source: ChEA3 tissue library, lymphatic
Content: genes co-expressed with the factor in samples of this tissue

Co-expressed genes (300):
MLLT1, INAFM1, MIDN, SCAF1, IRAK1, MAFG, ZBTB7A, KLHL21, STK40, PGAP6, COLGALT1, OGFR, MEPCE, MKNK2, LRFN3, SDF4, WIZ, ZNF598, METTL25B, STRN4, NACC1, IQSEC2, WDR5, ZNF628, GNL1,
NCLN, ZFAND3, RARA, GAS2L1, ZNF787, DNAJC25, PDXP, SLC2A4RG, ERF, GATAD2A, FBRSL1, CLCF1, MBD6, CSNK1D, WIPI2, CEBPB, SCRIB, FAM89B, ZYX, PI4K2A, ENTREP3, CIMAP1B, EMD, GPC1, REXO1,
RCN3, CCDC85B, MAP3K11, PANK2, TESK1, GRINA, GATD1, NLGN2, ZDHHC18, MAP2K2, PPP1R37, SF3A2, CACTIN, TSR3, SAC3D1, ARHGDIA, TPRG1L, FLOT2, SRF, EID2, RNF10, TSEN34, VARS1, MYPOP, AKAP8L,
RIN1, ABHD16B, MAPK7, IFITM10, FBRS, SSBP4, BOP1, ATG2A, SOX12, GSK3A, AP3D1, ASPDH, SLC25A28, ZNF579, H6PD, MAPKAPK2, ULK1, PIP5K1C, UBE2Z, CYTH2, ZNF768, DRD4, UBALD1, MFSD12, POMT2,
TP53INP2, EMC10, HNRNPAB, POLRMT, ZNF672, UBTD1, TOR4A, SLC66A2, LMNA, RAB35, MGAT4B, ZNF512B, RABL6, ANKRD34A, ZMYND19, GPR153, TBC1D10B, BIN1, CSNK1E, RFX1, GNA12, FOXF2, RASIP1, PNPLA2, TRIM65,
STK11, IER5L, TMUB1, HAAO, RGMB, SH3GL1, C1QTNF12, FAM174C, USF2, RPS2, LITAF, DOHH, EVA1B, BTBD19, ZNF703, SLC38A10, FBN2, HPCAL1, HSF1, SCAMP4, SLC9A1, PIK3R2, MED25, KLC1, MOGS,
ENTR1, FIBCD1, ERLIN1, SPATA25, TUBB2A, PUS1, PHC2, CEP170B, PTDSS2, KHSRP, CDC42EP1, MRTO4, CENPB, SIN3B, ATAD3B, SRM, DUS1L, HDAC5, R3HDM4, SREBF1, CTD-3162L10.5, NPDC1, DVL1, ADISSP, PRKCSH,
NELFB, MT2A, SRPX2, SCARF2, MINK1, SIK2, SELENOO, PLPPR2, TMEM259, PTGES2, SMG5, ANKRD13B, DAP, CHPF2, CCDC9, AC234582.2, SKI, KXD1, FOXO4, TSC22D4, POFUT2, GFPT2, SLC35E1, A3GALT2, BICRA,
FOXK1, DNAJC5, MIB2, ABHD17A, RP11-34P13.15, AC006014.8, B3GAT3, CBARP, CST3, INPPL1, BMP1, ZDHHC8, IRF2BP1, IRS2, PHLDA2, TNRC18, AP5B1, POMGNT1, HRAS, HIRA, UPF1, RP11-326A19.5, BTBD2, PRR7, TNFRSF12A,
SMPD1, NCKAP5L, LTBP3, FZD2, BCL3, ZBTB22, DGKQ, RAB11FIP3, HPS6, CH507-42P11.8, FBXL6, RSAD1, SAMD4B, LRP10, NCOR2, REM2, U2AF2, YKT6, C8orf82, CLUH, EFHD2, CLEC11A, RP4-669L17.8, GNB2, C9orf40,
BOK, RFNG, SPINDOC, TP53I3, NSMF, ANAPC2, RING1, PPP1R14B, KIAA2013, TPD52L2, CRTC1, ZC3H18, IL36R, THNSL2, ARSI, LLNLF-173C4.2, URGCP, MCL1, LLNLF-173C4.1, NUS1P1, CLCN7, DMWD, ASB1, RTL5, MEGF8,
KIFC2, RP11-295K3.1, SBNO2, GAA, TSPAN17, FIZ1, ABL1, FOXE3, SMIM1, SH2B1, CCNY, ACAP3, TNIP2, URAHP, IGFBP4, SEMA5B, THY1, ANGPTL4, MAP3K10, FSTL3, PRRC2A, LLGL1, SIDT2, FAM50A, DLST

Transcription factor: KLF16 (KLF transcription factor 16)
